Organism: Mus musculus
Source: Gene Ontology annotations
Aspect: biological process
Evidence codes: IEA electronic annotation; IMP mutant phenotype; ISO sequence orthology

Genes annotated directly (2):
- Mfap4 (microfibrillar-associated protein 4): involved in, IEA; ISO
- Fgfr3 (fibroblast growth factor receptor 3): acts upstream of or within, IMP PMID:20053668

Further genes annotated to more specific terms (66):
Acvr1b Adora2b Ager Arrb2 Bmp4 Cbx8 Ccl2 Ccn2 Ciita Creb3l1 Cst3 Cygb Cyp7a1 Ddr2 Dicer1 Emilin1 Eng Ep300 Errfi1 F2 F2r Fap Fn1 Gli2 Got1
Idua Ihh Il10 Il10ra Il18 Il6 Il6ra Inhba Itga2 Itgb1 Klf15 Larp6 Ltbp1 Mkx Mrtfa Myb Notch1 Nppc Nr1h4 Pdgfb Pdgfrb Ppard Pparg Prdx5 Rap1a
Rapgef3 Retn Rgcc Scx Serpinb7 Serpine1 Serpinf2 Suco Tgfb1 Tgfb3 Tnfrsf12a Ucn Uts2 Vim Vsir Wnt4

GO term: regulation of collagen metabolic process
Any process that modulates the frequency, rate or extent of the chemical reactions and pathways resulting in the metabolism of collagen, any of a group of fibrous proteins of very high tensile strength that form the main component of connective tissue in animals.
Identifier: GO:0010712
Synonyms: regulation of collagen metabolism
Parent terms: is a regulation of metabolic process
Regulates: regulates collagen metabolic process
Child terms with annotated genes: regulation of collagen catabolic process (5); negative regulation of collagen metabolic process (22); positive regulation of collagen metabolic process (42); regulation of collagen biosynthetic process (60)
